# Nicotine pharmacodynamics pathway

Organism: Homo sapiens
Source: Harmonizome dataset PANTHER Pathways
Set type: pathway
Association: protein-pathway associations from curated pathways
Measurement: association by literature curation

The pathway of nicotine-target interaction and of the biochemical or physiological responses to them. Nicotine is an agonist of the nicotinic acetylcholine receptors and exerts stimulatory roles. It is also responsible for tobacco dependence. Prolonged exposure and high levels of nicotine can have toxic effects. Genetic variations can cause differences in the response of the organism to the drug. (Pathway Ontology, PW_0001450)

Genes (30):
CHRNA5 GNG2 CHRNA3 FLNA CHRNA6 CHRNB3 TH CACNA1C PPP1R1B SLC18A2 CHRNA4 DRD2 CHRNB2 GNAI1 GRB2 CHRNB4 CDK5 CACNA1G EPB41L1 DDC KCNK9 ADCY2 PRKACA CLIC6 KCNK3
GNB1 EPB41 PPP1CA EPB41L2 DRD4

Link: http://www.pantherdb.org/pathway/pathDetail.do?clsAccession=P06587
